Disease: hypobetalipoproteinemia
Species: Saccharomyces cerevisiae S288C
Database: Alliance of Genome Resources disease annotations
Description: A hypolipoproteinemia characterized by permanently low levels of apolipoprotein B and LDL cholesterol resulting from an impaired ability to absorb and transport fats.
Identifier: DOID:1390
Synonyms: familial hypobetalipoproteinemia; FHBL; hypo beta lipoproteinemia; hypo beta lipoproteinemias; hypobetalipoproteinemias
Parent terms: is a hypolipoproteinemia
Child terms with annotated genes: chylomicron retention disease (1)
Evidence codes: IEA electronic annotation

Associated genes (3):
- RRT12 (Rrt12p): implicated via orthology, IEA based on PCSK9 (Hsa)
- PRB1 (proteinase B): implicated via orthology, IEA based on PCSK9 (Hsa)
- YSP3 (putative subtilisin-like protease YSP3): implicated via orthology, IEA based on PCSK9 (Hsa)

Further genes annotated to more specific terms (1):
SAR1
